Disease: Hypotonia-Cystinuria Syndrome
Species: Homo sapiens
Database: Comparative Toxicogenomics Database
Identifier: MESH:C564710

Marker or mechanism genes (4):
- PPM1B (protein phosphatase, Mg2+/Mn2+ dependent 1B): PMID 26247364
- PREPL (prolyl endopeptidase like): PMID 26247364
- SLC3A1 (solute carrier family 3 member 1): PMID 26247364
- CAMKMT (calmodulin-lysine N-methyltransferase): PMID 26247364
